# Group 3 innate lymphoid cell, Lung

Organism: Mus musculus
Source: CellMarker 2.0
Tissue: Lung
Condition: normal

Marker genes (2):
- RORγt: experiment (PMID 30682454)
- Ncr1 (natural cytotoxicity triggering receptor 1): reported as NKp46; experiment (PMID 30682454)

Cell Ontology: CL:0001071
Papers: Induction of human regulatory innate lymphoid cells from group 2 innate lymphoid cells by retinoic acid. The Journal of allergy and clinical immunology 2019 (PMID 30682454)
